Organism: Homo sapiens
Source: miEAA, miRPathDB GO Molecular function mature

microRNAs (11):
- hsa-miR-133b
- hsa-miR-140-5p
- hsa-miR-143-3p
- hsa-miR-145-5p
- hsa-miR-190a-3p
- hsa-miR-342-3p
- hsa-miR-5011-5p
- hsa-miR-5580-3p
- hsa-miR-583
- hsa-miR-625-3p
- hsa-miR-885-3p

microRNA set: insulin-like growth factor binding
